microRNA set: tight junction (GO:0070160)
Species: Homo sapiens
Database: miEAA, GO Annotations indirect mature

microRNAs (588):
hsa-miR-3201, hsa-miR-302c-5p, hsa-miR-4801, hsa-miR-548a-3p, hsa-miR-1298-5p, hsa-miR-373-5p, hsa-miR-324-5p, hsa-miR-644a, hsa-miR-23a-5p, hsa-miR-4722-5p, hsa-miR-3680-3p, hsa-miR-548az-5p, hsa-miR-374b-5p, hsa-miR-548ae-3p, hsa-miR-3714, hsa-miR-4738-3p, hsa-miR-548u, hsa-miR-3613-3p, hsa-miR-4286, hsa-miR-6791-3p, hsa-miR-505-5p, hsa-miR-20b-3p, hsa-miR-216b-3p, hsa-miR-4731-3p, hsa-miR-6872-3p,
hsa-miR-411-3p, hsa-miR-4522, hsa-miR-206, hsa-miR-8485, hsa-miR-128-1-5p, hsa-miR-3689d, hsa-miR-4710, hsa-miR-1185-5p, hsa-miR-1261, hsa-miR-100-5p, hsa-miR-642a-5p, hsa-miR-4252, hsa-miR-6880-5p, hsa-miR-7977, hsa-miR-3605-5p, hsa-miR-940, hsa-miR-875-3p, hsa-miR-4748, hsa-miR-1243, hsa-miR-7-2-3p, hsa-miR-219b-3p, hsa-miR-23a-3p, hsa-miR-330-3p, hsa-miR-6807-5p, hsa-miR-150-5p,
hsa-miR-4786-5p, hsa-miR-212-3p, hsa-miR-4438, hsa-miR-9-3p, hsa-miR-320a-3p, hsa-miR-132-3p, hsa-miR-5010-5p, hsa-miR-7159-3p, hsa-miR-376b-3p, hsa-miR-378a-3p, hsa-miR-4742-5p, hsa-miR-3611, hsa-miR-4482-3p, hsa-miR-544b, hsa-miR-2861, hsa-miR-3120-5p, hsa-miR-7111-5p, hsa-miR-15a-3p, hsa-miR-4293, hsa-miR-7158-5p, hsa-miR-17-5p, hsa-miR-377-5p, hsa-miR-6862-5p, hsa-miR-6751-5p, hsa-miR-376c-3p,
hsa-miR-302a-3p, hsa-let-7a-5p, hsa-miR-369-3p, hsa-miR-5187-5p, hsa-miR-939-3p, hsa-miR-20a-5p, hsa-miR-223-5p, hsa-miR-127-5p, hsa-miR-2392, hsa-miR-6736-5p, hsa-miR-5591-5p, hsa-miR-518f-5p, hsa-miR-4269, hsa-miR-4722-3p, hsa-miR-6814-5p, hsa-miR-557, hsa-miR-526a-5p, hsa-miR-3116, hsa-miR-3160-3p, hsa-miR-873-5p, hsa-miR-93-3p, hsa-miR-548e-3p, hsa-miR-516a-3p, hsa-miR-1343-3p, hsa-miR-194-5p,
hsa-miR-383-3p, hsa-miR-4525, hsa-miR-4266, hsa-miR-5572, hsa-miR-2467-3p, hsa-miR-518e-5p, hsa-miR-522-5p, hsa-miR-3912-3p, hsa-miR-661, hsa-miR-6511b-5p, hsa-miR-4446-5p, hsa-miR-4699-5p, hsa-miR-92a-3p, hsa-miR-4537, hsa-miR-6832-5p, hsa-miR-377-3p, hsa-let-7i-3p, hsa-miR-7850-5p, hsa-miR-507, hsa-miR-19a-3p, hsa-miR-1252-3p, hsa-let-7e-5p, hsa-miR-493-5p, hsa-miR-379-3p, hsa-miR-6808-5p,
hsa-miR-506-3p, hsa-miR-7153-5p, hsa-miR-4694-3p, hsa-miR-16-5p, hsa-miR-4469, hsa-miR-4732-5p, hsa-miR-626, hsa-miR-4791, hsa-miR-4741, hsa-miR-6783-3p, hsa-miR-200b-3p, hsa-miR-548z, hsa-miR-4657, hsa-miR-6499-3p, hsa-miR-6512-5p, hsa-miR-1910-3p, hsa-miR-6771-3p, hsa-miR-520a-3p, hsa-miR-3942-3p, hsa-miR-522-3p, hsa-miR-1227-3p, hsa-miR-4656, hsa-miR-129-5p, hsa-miR-6516-5p, hsa-miR-6858-5p,
hsa-miR-920, hsa-miR-5189-5p, hsa-miR-651-5p, hsa-miR-1303, hsa-miR-4464, hsa-miR-451b, hsa-miR-548ah-3p, hsa-miR-615-3p, hsa-miR-4505, hsa-miR-222-3p, hsa-miR-6836-3p, hsa-miR-6860, hsa-miR-6893-5p, hsa-miR-545-5p, hsa-miR-212-5p, hsa-miR-1275, hsa-miR-301a-5p, hsa-miR-193b-3p, hsa-miR-6124, hsa-miR-520c-3p, hsa-miR-1182, hsa-miR-374a-5p, hsa-miR-520e-3p, hsa-miR-4491, hsa-miR-6726-5p,
hsa-miR-5579-5p, hsa-miR-6845-5p, hsa-miR-548ac, hsa-miR-93-5p, hsa-miR-141-3p, hsa-miR-548bb-3p, hsa-miR-6787-3p, hsa-miR-4478, hsa-miR-106a-5p, hsa-miR-4279, hsa-miR-5093, hsa-miR-5003-3p, hsa-miR-3194-3p, hsa-miR-629-5p, hsa-miR-1244, hsa-miR-7-1-3p, hsa-miR-760, hsa-miR-5693, hsa-miR-15b-5p, hsa-miR-569, hsa-miR-759, hsa-miR-621, hsa-miR-8057, hsa-miR-4777-5p, hsa-miR-5703,
hsa-miR-4696, hsa-miR-8063, hsa-miR-500a-5p, hsa-miR-6086, hsa-miR-516b-3p, hsa-miR-605-5p, hsa-miR-5698, hsa-miR-550b-2-5p, hsa-miR-7161-5p, hsa-miR-3915, hsa-miR-4698, hsa-miR-224-3p, hsa-miR-1200, hsa-miR-4797-5p, hsa-miR-4531, hsa-miR-548s, hsa-miR-6762-5p, hsa-miR-3117-5p, hsa-miR-218-5p, hsa-miR-6715b-5p, hsa-miR-3157-5p, hsa-miR-4689, hsa-miR-6888-5p, hsa-miR-1-3p, hsa-miR-548l,
hsa-miR-18b-5p, hsa-miR-4434, hsa-miR-145-5p, hsa-miR-4477a, hsa-miR-491-5p, hsa-miR-221-3p, hsa-miR-4495, hsa-miR-548j-3p, hsa-miR-619-5p, hsa-miR-191-3p, hsa-miR-5704, hsa-miR-548aa, hsa-miR-6507-3p, hsa-miR-6776-5p, hsa-miR-4802-3p, hsa-miR-493-3p, hsa-miR-1228-5p, hsa-miR-5003-5p, hsa-miR-520d-3p, hsa-miR-342-3p, hsa-miR-4667-3p, hsa-miR-6792-5p, hsa-miR-523-5p, hsa-miR-302d-5p, hsa-miR-6746-5p,
hsa-miR-1307-3p, hsa-miR-653-3p, hsa-miR-660-3p, hsa-miR-142-5p, hsa-miR-4668-5p, hsa-miR-548d-3p, hsa-miR-4492, hsa-miR-544a, hsa-miR-744-5p, hsa-miR-3941, hsa-miR-432-3p, hsa-miR-203a-3p, hsa-miR-599, hsa-miR-525-3p, hsa-miR-450a-2-3p, hsa-miR-6754-5p, hsa-miR-4740-3p, hsa-miR-33a-5p, hsa-miR-10b-3p, hsa-miR-302b-5p, hsa-miR-1179, hsa-miR-518d-5p, hsa-miR-6830-5p, hsa-miR-4487, hsa-miR-888-3p,
hsa-miR-548am-3p, hsa-miR-603, hsa-miR-4432, hsa-miR-3677-5p, hsa-let-7c-5p, hsa-miR-106b-5p, hsa-miR-6771-5p, hsa-miR-20b-5p, hsa-miR-7706, hsa-miR-6504-3p, hsa-miR-25-5p, hsa-miR-6796-3p, hsa-miR-665, hsa-miR-375-3p, hsa-miR-550b-3p, hsa-miR-33b-5p, hsa-miR-103a-3p, hsa-miR-524-3p, hsa-miR-616-5p, hsa-miR-6738-3p, hsa-miR-6888-3p, hsa-miR-1915-3p, hsa-miR-548az-3p, hsa-miR-6856-5p, hsa-miR-6825-5p,
hsa-miR-205-5p, hsa-miR-548ap-3p, hsa-miR-579-3p, hsa-miR-32-5p, hsa-miR-4725-3p, hsa-miR-4433a-3p, hsa-miR-548t-5p, hsa-miR-382-3p, hsa-miR-548an, hsa-miR-4289, hsa-miR-5001-3p, hsa-miR-141-5p, hsa-miR-548n, hsa-miR-6803-5p, hsa-miR-125a-5p, hsa-miR-1255a, hsa-miR-484, hsa-miR-329-3p, hsa-miR-6859-5p, hsa-miR-6780b-5p, hsa-miR-1304-3p, hsa-miR-4325, hsa-miR-3660, hsa-miR-6758-5p, hsa-miR-4524b-5p,
hsa-miR-6882-5p, hsa-miR-4701-5p, hsa-miR-3163, hsa-miR-107, hsa-miR-6719-3p, hsa-miR-3121-3p, hsa-miR-3529-3p, hsa-miR-196a-5p, hsa-miR-802, hsa-miR-4692, hsa-miR-1285-5p, hsa-miR-4498, hsa-miR-4314, hsa-miR-4509, hsa-miR-6759-3p, hsa-miR-146b-5p, hsa-miR-519d-3p, hsa-miR-5692c, hsa-miR-6510-3p, hsa-miR-6742-3p, hsa-miR-3613-5p, hsa-miR-548t-3p, hsa-miR-338-5p, hsa-miR-29a-3p, hsa-miR-3929,
hsa-miR-4712-3p, hsa-miR-4260, hsa-miR-519b-5p, hsa-miR-3688-3p, hsa-miR-6809-5p, hsa-miR-6849-3p, hsa-miR-588, hsa-miR-548h-3p, hsa-miR-1296-3p, hsa-miR-595, hsa-miR-576-3p, hsa-miR-449c-5p, hsa-miR-658, hsa-miR-3622b-5p, hsa-miR-29b-3p, hsa-miR-548f-3p, hsa-miR-371b-5p, hsa-miR-5000-3p, hsa-miR-4282, hsa-miR-4486, hsa-miR-200c-3p, hsa-miR-130a-3p, hsa-miR-664b-3p, hsa-miR-5702, hsa-miR-3662,
hsa-miR-302e, hsa-miR-376a-3p, hsa-miR-19b-3p, hsa-miR-6747-3p, hsa-miR-6778-3p, hsa-miR-4271, hsa-miR-378g, hsa-miR-373-3p, hsa-miR-520c-5p, hsa-miR-1587, hsa-miR-5001-5p, hsa-miR-1285-3p, hsa-miR-1976, hsa-miR-5787, hsa-miR-3679-5p, hsa-miR-766-3p, hsa-miR-5700, hsa-miR-6511a-5p, hsa-miR-636, hsa-miR-6876-3p, hsa-miR-3176, hsa-miR-3675-5p, hsa-miR-3916, hsa-miR-367-3p, hsa-miR-4768-3p,
hsa-miR-3664-5p, hsa-miR-5008-5p, hsa-miR-192-3p, hsa-miR-3926, hsa-miR-1470, hsa-miR-3166, hsa-miR-6840-3p, hsa-miR-648, hsa-miR-7847-3p, hsa-miR-1286, hsa-miR-6829-3p, hsa-miR-7703, hsa-miR-186-5p, hsa-miR-3187-5p, hsa-miR-5089-5p, hsa-miR-301b-5p, hsa-miR-3179, hsa-miR-363-3p, hsa-miR-512-3p, hsa-miR-6810-5p, hsa-miR-4330, hsa-miR-18a-5p, hsa-miR-155-5p, hsa-miR-4755-3p, hsa-miR-3646,
hsa-miR-520h, hsa-miR-3133, hsa-miR-6870-5p, hsa-miR-324-3p, hsa-miR-105-5p, hsa-miR-548aj-3p, hsa-miR-1827, hsa-miR-3125, hsa-miR-548c-3p, hsa-miR-3187-3p, hsa-miR-6852-5p, hsa-miR-6877-5p, hsa-miR-181d-5p, hsa-miR-6822-3p, hsa-miR-4324, hsa-miR-335-5p, hsa-miR-3609, hsa-miR-6829-5p, hsa-miR-7160-5p, hsa-miR-7162-5p, hsa-miR-6839-3p, hsa-miR-483-3p, hsa-miR-3674, hsa-miR-124-3p, hsa-miR-548ar-3p,
hsa-miR-4635, hsa-miR-4524a-5p, hsa-miR-337-3p, hsa-miR-7151-3p, hsa-miR-605-3p, hsa-miR-5100, hsa-miR-4300, hsa-miR-302f, hsa-miR-4675, hsa-miR-6089, hsa-miR-6870-3p, hsa-miR-4524a-3p, hsa-miR-4316, hsa-miR-5186, hsa-miR-9500, hsa-miR-34c-5p, hsa-miR-34b-5p, hsa-miR-3928-3p, hsa-miR-374b-3p, hsa-miR-548ah-5p, hsa-let-7b-5p, hsa-miR-580-3p, hsa-miR-3190-3p, hsa-miR-5588-3p, hsa-miR-4723-5p,
hsa-miR-6134, hsa-miR-362-3p, hsa-miR-520b-3p, hsa-miR-3973, hsa-miR-3945, hsa-miR-519c-5p, hsa-miR-4253, hsa-miR-519a-5p, hsa-miR-6838-3p, hsa-miR-3144-5p, hsa-miR-26b-5p, hsa-miR-1224-5p, hsa-miR-3620-5p, hsa-miR-8062, hsa-miR-128-2-5p, hsa-miR-5681a, hsa-miR-937-5p, hsa-miR-1227-5p, hsa-miR-6764-5p, hsa-miR-1255b-5p, hsa-miR-302c-3p, hsa-miR-92b-3p, hsa-miR-146a-5p, hsa-miR-1324, hsa-miR-3148,
hsa-miR-128-3p, hsa-miR-381-3p, hsa-miR-4481, hsa-miR-4436a, hsa-miR-5582-3p, hsa-miR-1197, hsa-miR-25-3p, hsa-miR-6772-5p, hsa-miR-346, hsa-miR-4799-5p, hsa-miR-6506-5p, hsa-miR-4307, hsa-miR-589-5p, hsa-miR-4735-3p, hsa-miR-670-3p, hsa-miR-4745-5p, hsa-miR-4328, hsa-miR-8068, hsa-miR-4726-3p, hsa-miR-4435, hsa-miR-2114-5p, hsa-miR-4649-3p, hsa-miR-4717-5p, hsa-miR-412-3p, hsa-miR-302b-3p,
hsa-miR-6757-5p, hsa-miR-329-5p, hsa-miR-5195-3p, hsa-miR-4305, hsa-miR-2682-5p, hsa-miR-299-3p, hsa-miR-211-3p, hsa-miR-4441, hsa-miR-500a-3p, hsa-miR-548x-3p, hsa-miR-4744, hsa-miR-5692a, hsa-miR-34a-5p, hsa-miR-4503, hsa-miR-526b-3p, hsa-miR-4731-5p, hsa-miR-4665-5p, hsa-miR-2053, hsa-miR-7515, hsa-miR-345-5p, hsa-miR-7109-5p, hsa-miR-6126, hsa-miR-372-3p, hsa-miR-4514, hsa-miR-340-5p,
hsa-miR-455-3p, hsa-miR-1295a, hsa-miR-2110, hsa-miR-6811-5p, hsa-miR-23b-3p, hsa-miR-520g-3p, hsa-miR-762, hsa-miR-5690, hsa-miR-6833-5p, hsa-miR-186-3p, hsa-miR-612, hsa-miR-450b-5p, hsa-miR-4652-5p, hsa-miR-6799-5p, hsa-miR-326, hsa-miR-429, hsa-miR-4701-3p, hsa-miR-1262, hsa-miR-6721-5p, hsa-miR-4516, hsa-miR-6864-5p, hsa-miR-1247-3p, hsa-miR-4526, hsa-miR-302d-3p, hsa-miR-5004-3p,
hsa-miR-200a-3p, hsa-miR-6727-3p, hsa-miR-5589-5p, hsa-miR-5692b, hsa-miR-542-3p, hsa-miR-3191-3p, hsa-miR-4270, hsa-miR-483-5p, hsa-miR-216a-5p, hsa-miR-486-3p, hsa-miR-3158-5p, hsa-miR-548aq-3p, hsa-miR-6851-5p
